Gene set: CCDC97
Species: Homo sapiens
Database: Enrichr library BioPlex 2017
Set type: proteins that physically interact with the named protein or belong to its complex
Resource: http://bioplex.hms.harvard.edu/

Genes (16):
ATF1 CIZ1 JUN PAXIP1 PIP5K1A SF3A1 SF3A2 SF3A3 SF3B1 SF3B2 SF3B3 SF3B4 SF3B5 SF3B6 TTC33 ZRSR2
